PMC8724844-bt-30-1-98-supple2.xlsx-Hallmark pathways-MAP3K8 MAP3K8
Homo sapiens, Enrichr library Rummagene kinases

Study: PMC8724844
Set type: gene sets mined from supplementary tables of open-access papers
Resource: https://rummagene.com/

Genes (48):
ABCC1, ABCG8, ADGRL2, ADM, AHR, BRCA1, CAMK4, CD40LG, CDKN1C, CMPK2, COX5A, CRISP2, DCXR, DNAJB9, EBI3, ECH1, ECHS1, ELP4, ERGIC3, F13B, FAP, FLNB, FRAT1, GNPDA1, HADH,
ISOC1, JAG2, KIF22, LGALS3, LYN, MAP2K3, MAPRE1, MMP9, MSMB, MYL2, NAMPT, NDUFAB1, OPHN1, PREB, PRF1, PSMB2, RYR1, SERPINE1, SUV39H1, TAF10, TCOF1, TNF, UBE2L6
